Drugs and their targets in the Therapeutic Target Database (DSigDB)
Organism: Homo sapiens

WAY-255348: inhibitor of AR, NR3C2, PGR
Lonaprisan: inhibitor of AR, PGR, NR3C1
S-(2-boronoethyl)-L-cysteine: inhibitor of ARG2
AGN-PC-0506E5: inhibitor of ARG2, ODC1
Ciguatoxin 1: blocker of ASIC1
Lumefantrine: drug s of ATP1A1
CICLOPIROX: drug s of ATP1A1
deslanoside: drug s of ATP1A1
ALUMINUM: drug s of ATP1A1
630-60-4: drug s of ATP1A1
CHLOROPROCAINE: drug s of ATP1A1; blocker of ATP1A1
ALMITRINE: drug s of ATP1A1
Digitoxigenin: inhibitor of ATP1A1
MolPort-016-633-324: drug s of ATP1A1
rabeprazole: inhibitor of ATP4A; drug s of ATP4A
lansoprazole: inhibitor of ATP4A; drug s of ATP4A
omeprazole: inhibitor of ATP4A; drug s of ATP4A
pantoprazole: inhibitor of ATP4A; drug s of ATP4A
Esomeprazole magnesium trihydrate: inhibitor of ATP4A; drug s of ATP4A
dexlansoprazole: inhibitor of ATP4A; drug s of ATP4A
ILORASERTIB: drug s of AURKA
MLN8054: inhibitor of AURKA; drug s of AURKA
331771-20-1: inhibitor of AURKA
2w1d: inhibitor of AURKA
ENMD-2076: inhibitor of AURKA; drug s of AURKA
Alisertib: inhibitor of AURKA; drug s of AURKA
Cenisertib: multitarget of AURKA, AURKB; inhibitor of AURKA, AURKB; drug s of AURKA, AURKB
Danusertib: multitarget of AURKA, AURKB; inhibitor of AURKA, AURKB; drug s of AURKA, AURKB
AT9283: multitarget of AURKA, AURKB; inhibitor of AURKA, AURKB; drug s of AURKA, AURKB
AZD1152: multitarget of AURKA, AURKB; inhibitor of AURKA, AURKB; drug s of AURKA, AURKB
MK-5108: multitarget of AURKA, AURKB; inhibitor of AURKA, AURKB; drug s of AURKA, AURKB
UNII-XAV9KYN9WL: multitarget of AURKA, AURKB; inhibitor of AURKA, AURKB; drug s of AURKA, AURKB
PF-03814735: multitarget of AURKA, AURKB; inhibitor of AURKA, AURKB; drug s of AURKA, AURKB
693228-63-6: multitarget of AURKA, AURKB, KDR; inhibitor of AURKA, AURKB, KDR; drug s of AURKA, AURKB, KDR
Tozasertib: multitarget of AURKA, AURKB, LCK; inhibitor of AURKA, AURKB, LCK; drug s of AURKA, AURKB, LCK
CHEMBL212174: inhibitor of AURKA, AURKC, AURKB
indirubin-3-acetoxime: inhibitor of AURKA, AURKC, AURKB
PHA-680632: inhibitor of AURKA, AURKC, AURKB
indirubin deriv. 7a: inhibitor of AURKA, AURKC, AURKB
AMG 900: drug s of AURKA, AURKC, AURKB
